microRNA set: VPS13D
Species: Homo sapiens
Database: miEAA, miRTarBase mature

microRNAs (29):
- hsa-let-7e-5p
- hsa-miR-10a-3p
- hsa-miR-128-3p
- hsa-miR-132-3p
- hsa-miR-20a-3p
- hsa-miR-3183
- hsa-miR-320a-3p
- hsa-miR-320b
- hsa-miR-320c
- hsa-miR-320d
- hsa-miR-342-5p
- hsa-miR-3667-3p
- hsa-miR-4287
- hsa-miR-4429
- hsa-miR-4685-3p
- hsa-miR-4723-3p
- hsa-miR-5088-3p
- hsa-miR-6728-3p
- hsa-miR-6734-3p
- hsa-miR-6769b-3p
- hsa-miR-6780a-3p
- hsa-miR-6817-3p
- hsa-miR-6868-3p
- hsa-miR-6881-3p
- hsa-miR-7-5p
- hsa-miR-7106-3p
- hsa-miR-7111-3p
- hsa-miR-8485
- hsa-miR-9-3p
